Transcription factor: ZNF442 (zinc finger protein 442)
Species: Homo sapiens
Database: ChEA3 tissue library, lymphatic
Content: genes co-expressed with the factor in samples of this tissue

Co-expressed genes (300):
PTEN, INSL6, TAOK1, HAPSTR1, SNX18P3, RP11-250H24.2, OR2A1, RP13-228J13.10, ADRA1A, SLC68A1, RP11-755J8.1, EFR3B, H3P4, BP-2171C21.2, PRSS51, CALHM6, MGAM2, YTHDF3, FAM91A1, CR848007.2, FTCDNL1, ADRB3, AC025263.3, CTD-3088G3.8, RP11-381O7.3,
BP-2189O9.2, RP4-758J24.4, RP11-848G14.2, RP11-307N16.6, OR2A9P, GXYLT1P4, RP11-69H7.2, KIAA0040, BMS1P17, KCNE3, ACSM4, RP11-403I13.4, TRIOBP, RP11-403I13.9, BMS1P21, AC073135.8, CICP6, DEFB109A, CYP4F25P, XXBAC-BPG181B23.6, RP13-210D15.9, RP1-172H20.4, UHRF2P1, LMAN1L, UBXN8,
RP11-236F9.2, SIGLEC14, ACKR5, CC2D2B, RTL1, SEPTIN14P19, TP53TG3D, RPL23AP34, CTC-312O10.2, ANKRD20A17P, ANKRD20A2P, BX004987.1, RP5-1059H15.1, TMC3, ALDH3B1, RP11-458D21.5, RP11-266K4.1, PDPK2P, SBF2, RP11-844P9.2, RBBP4P2, RP11-177B4.1, CCPG1, RP11-55J15.2, HCAR3,
KCNJ13, OR5AK3P, RP11-368M16.7, PGA4, CCDC200, LINC00674, RP11-741G21.1, RP13-210D15.4, RP1-152L7.5, OR2C3, FAM153B, RP11-474N8.9, RP11-586K12.13, ABO, RP11-213G2.1, RP11-74M13.5, PKD1L3, RP11-553K23.2, AC000095.12, PCSK6, FBXO24, CTD-2285G11.1, RP11-50E11.2, RP11-231C14.6, PFN1P6,
RP11-848P1.9, RP11-504P24.3, AC073464.7, NKX6-2, OR4N2, RP11-294C11.11, USP3, RP11-166N6.3, RP11-211N8.3, RFPL1, SCAMP1, ZNF267, FAM74A3, CCDC196, NUDT3, TBC1D14, RP11-1280N14.3, SMIM10L2A, DIRC3, OR5AK2, FAM157A, RP11-506K19.1, FRG2KP, SLC30A5, RP11-104G3.2,
ZNRF2P2, RPS10P14, XXBAC-BPG32J3.20, FAM153CP, LILRA5, OR6F1, AC008694.3, OR5BK1P, REP15, AC007272.3, HCAR2, RP11-23J9.7, RP11-244E17.1, RP11-1036E20.7, BAALC, RP5-1173I20.1, AC027682.1, RP3-369A17.2, ANKRD20A1, FLVCR2, RP11-605P22.1, RP11-408E5.4, PPP1R2P1, TPTE2P2, PPP1R2P2,
RNASE2, SERTAD4BP, PDE4DIPP4, SPOPL, CCDC192, RPSAP65, RP11-295P9.13, ERVMER34-1, RP11-23J9.6, GPR79P, PTCHD3P1, RPL23AP87, SUGT1, HMGN2P27, SEC22B, PPP1R2P10, AC004381.8, TAS2R12P, PRR34, AC023908.1, OR2A20P, IGLL3P, AC144568.4, ROCK1, AC156455.2,
OOSP1, SLC9C2, PPP1R2P4, ADAP2, AP005242.1, CCDC180, C3orf80, AC016582.2, INHCAP, PRM2, ZFP92, ST3GAL1P1, ZNF883, RP11-112J1.3, RPS21P4, RP11-353N4.5, BTNL10P, SRGAP2, PFN1P3, ANKRD20A5P, UBE2L2, SMIM10L2B, NPPA, TMEM191B, PKD2L2,
RP13-512J5.1, DCAF8L2, LRRC37BP1, SIRPB2, MMP12, XX-FW81066F1.2, GOLGA2P11, MGAT2, GRIFIN, TMEM191C, RP11-495P10.10, RP11-481L19.3, WHAMMP3, AF011889.5, ALG14, C16orf82, PGA5, RNY4P13, SULT1A2, ADAM20P1, FADS2B, LILRA6, GRIP2, CCDC197, STRIP1,
SERTM2, ANKRD18DP, AL365273.1, ALX3, RP11-104H15.12, CT83, ZBTB45P2, TSTD3P, ULK4P2, RNASE3, HMBOX1, CCDC150P1, ZNF710, OR5AK1P, ATXN3L, SUGT1P3, SLC22A4, MICE, GIMD1, CCDC175, GS1-114I9.3, RP11-407P15.1, IQCF5, CST13P, GLUD1P2,
H3-7, RP11-1223D19.1, MTRF1L, TIRAP, AC010547.9, TULP3P1, RP11-403P17.5, RP13-33H18.1, ZCCHC18, OAZ3, RP11-382B18.5, PDZK1P1, LRRC7, CSPG4P5, ZP3RP, RP11-262H14.11, RP11-84A14.6, RP11-96L14.7, CYP2G1P, TAS2R1, RP11-574E24.3, BRI3BP, C3orf86P, ANKRD20A3P, CTD-2311M21.2,
PSPC1P1, UBE2L4, STXBP5, GNRHR, ABHD16A, NAA60, SYNJ2BP-COX16, MOXD2P, PDXDC2P, MBL1P, RP11-646I6.3, RP11-756A22.7, GLUD1P3, SULT1A4, CTD-2666L21.1, TUBA3C, SLC25A51, RP11-551L14.4, SIGLEC22P, PDPR, HLA-L, ADAM21, MRPL35P3, PRICKLE1, CD177
